# cysteine-type endopeptidase activator activity

Organism: Caenorhabditis elegans
Source: Gene Ontology annotations
Aspect: molecular function
Evidence codes: IDA direct assay; IMP mutant phenotype

Binds to and increases the activity of a cysteine-type endopeptidase.

Genes annotated directly (3):
- ced-3 (Cell death protein 3 subunit p17): enables, IMP PMID:18776901; IDA PMID:19575016
- ced-4 (Cell death protein 4): enables, IDA PMID:18776901; IDA PMID:19575016
- csp-2 (Putative inactive caspase subunit p14): enables, IMP PMID:19575016

Identifier: GO:0140608
Parent terms: is a endopeptidase activator activity
